# GO0005543 phospholipid binding

Organism: Mus musculus
Source: miEAA, miRWalk GO mature

microRNAs (36):
- mmu-miR-136-5p
- mmu-miR-340-5p
- mmu-miR-19b-3p
- mmu-miR-26a-5p
- mmu-miR-181a-5p
- mmu-miR-101a-3p
- mmu-miR-9-5p
- mmu-miR-124-3p
- mmu-miR-145a-5p
- mmu-miR-190a-5p
- mmu-miR-34b-5p
- mmu-miR-134-5p
- mmu-miR-15a-5p
- mmu-miR-451a
- mmu-miR-17-5p
- mmu-miR-541-5p
- mmu-miR-301b-3p
- mmu-miR-30e-5p
- mmu-miR-219a-5p
- mmu-miR-758-3p
- mmu-miR-511-3p
- mmu-miR-148a-3p
- mmu-let-7b-5p
- mmu-miR-149-5p
- mmu-miR-501-3p
- mmu-miR-223-3p
- mmu-miR-709
- mmu-miR-7b-5p
- mmu-miR-155-5p
- mmu-miR-362-5p
- mmu-miR-24-3p
- mmu-miR-297a-5p
- mmu-miR-122-5p
- mmu-miR-425-5p
- mmu-miR-205-5p
- mmu-miR-324-3p
